# abnormal eyelid margin morphology

Organism: Mus musculus
Source: Mouse Genome Informatics, Mammalian Phenotype annotations of single-gene genotypes

any structural anomaly of the confluence of the mucosal surface of the conjunctiva, the edge of the orbicularis, and the cutaneous epithelium

Genes whose perturbation gives this phenotype (5):
- Adam17 (a disintegrin and metallopeptidase domain 17): Adam17<woe>/Adam17<woe> PMID:20194968
- Ctnnb1 (catenin beta 1): Ctnnb1<tm1(Nfkbia)Rsu>/Ctnnb1<+> PMID:11585809
- Eda (ectodysplasin-A): Eda<Ta-6J>/Y PMID:15972955
- Hr (Hr, lysine demethylase and nuclear receptor corepressor): Hr<rh>/Hr<rh> PMID:2458328
- Map3k1 (mitogen-activated protein kinase kinase kinase 1): Map3k1<tm1Yxia>/Map3k1<tm1Yxia> PMID:12941696

Identifier: MP:0013745
Synonyms: abnormal eyelid border morphology; abnormal limbi palpebrales morphology; abnormal margo palpebrae morphology; abnormal palpebral margin morphology
Parent terms: is a abnormal eyelid morphology
